Organism: Homo sapiens
Source: miEAA, NPInter mature

microRNAs (13):
hsa-miR-122-3p hsa-miR-1229-3p hsa-miR-1233-3p hsa-miR-146b-3p hsa-miR-1911-3p hsa-miR-3155a hsa-miR-3179 hsa-miR-3202 hsa-miR-432-3p hsa-miR-484 hsa-miR-615-3p hsa-miR-762 hsa-miR-877-3p

microRNA set: ZNF687
